# Primary cutaneous anaplastic large cell lymphoma

Organism: Homo sapiens
Source: Orphanet rare diseases and associated genes

Primary cutaneous anaplastic large cell lymphoma (C-ALCL) is a rare T-cell non-Hodgkin lymphoma that affects the skin and generally shows no extracutaneous involvement at presentation. It belongs to the spectrum of primary cutaneous CD30+ lymphoproliferative disorders along with lymphomatoid papulosis with which it shares overlapping clinical and histopathologic features.

Associated genes (2):
- NPM1 (nucleophosmin 1): part of a fusion gene, PMID:25349176
- TYK2 (tyrosine kinase 2): part of a fusion gene, PMID:25349176

Identifier: ORPHA:300865
Parent terms: is a Primary cutaneous CD30+ T-cell lymphoproliferative disease; is a Pediatric T-cell non-Hodgkin lymphoma
